# regulation of the force of heart contraction

Organism: Macaca mulatta
Source: Gene Ontology annotations
Aspect: biological process
Evidence codes: IBA biological aspect of ancestor; IEA electronic annotation

Any process that modulates the extent of heart contraction, changing the force with which blood is propelled.

Genes annotated directly (5):
- MYH6 (myosin heavy chain 6): involved in, IEA
- GRK2 (G protein-coupled receptor kinase 2): involved in, IBA
- SLC8A1 (solute carrier family 8 member A1): involved in, IBA
- MYL3 (myosin light chain 3): involved in, IEA
- MYL4 (myosin light chain 4): involved in, IEA

Further genes annotated to more specific terms (5):
- SLC9A1 (solute carrier family 9 member A1)
- RYR2 (ryanodine receptor 2)
- ATP2B4 (ATPase plasma membrane Ca2+ transporting 4)
- MYL2 (myosin light chain 2)
- NOS1 (nitric oxide synthase 1)

Identifier: GO:0002026
Synonyms: cardiac inotropy; heart inotropy
Parent terms: is a regulation of heart contraction; is a regulation of biological quality
Child terms with annotated genes: regulation of the force of heart contraction by chemical signal (1); regulation of the force of heart contraction by cardiac conduction (1); positive regulation of the force of heart contraction (5); negative regulation of the force of heart contraction (1)
